# base-excision repair, AP site formation

Organism: Rattus norvegicus
Source: Gene Ontology annotations
Aspect: biological process
Evidence codes: IBA biological aspect of ancestor; IEA electronic annotation; ISO sequence orthology

The formation of an AP site, a deoxyribose sugar with a missing base, by DNA glycosylase which recognizes an altered base in DNA and catalyzes its hydrolytic removal. This sugar phosphate is the substrate recognized by the AP endonuclease, which cuts the DNA phosphodiester backbone at the 5' side of the altered site to leave a gap which is subsequently repaired.

Genes annotated directly (4):
- Ercc5 (ERCC excision repair 5, endonuclease): involved in, ISO
- Tdg (thymine-DNA glycosylase): involved in, IEA
- Nthl1 (nth-like DNA glycosylase 1): involved in, IEA; IBA; ISO
- Ogg1 (8-oxoguanine DNA glycosylase): involved in, IBA

Further genes annotated to more specific terms (1):
- Ung (uracil-DNA glycosylase)

Identifier: GO:0006285
Parent terms: is a DNA metabolic process; part of base-excision repair
Child terms with annotated genes: base-excision repair, AP site formation via deaminated base removal (1)
